Organism: Mus musculus
Source: Enrichr library MGI Mammalian Phenotype Level 4 2024
Set type: genes associated with a phenotype
Resource: http://www.informatics.jax.org/

Genes (20):
- Mir205hg (Mir205 host gene)
- St3gal4 (ST3 beta-galactoside alpha-2,3-sialyltransferase 4)
- Stat3 (signal transducer and activator of transcription 3)
- Jund (jun D proto-oncogene, AP-1 transcription factor subunit)
- Sst (somatostatin)
- Lhx4 (LIM homeobox protein 4)
- Rasgrf1 (RAS protein-specific guanine nucleotide-releasing factor 1)
- Sox2 (SRY (sex determining region Y)-box 2)
- Sox3 (SRY (sex determining region Y)-box 3)
- Phf6 (PHD finger protein 6)
- Ghrhr (growth hormone releasing hormone receptor)
- Mbd5 (methyl-CpG binding domain protein 5)
- Zfhx3 (zinc finger homeobox 3)
- Ctcf (CCCTC-binding factor)
- Gabrb1 (gamma-aminobutyric acid type A receptor subunit beta 1)
- Pou1f1 (POU domain, class 1, transcription factor 1)
- Egr1 (early growth response 1)
- Lhx3 (LIM homeobox protein 3)
- Insm1 (insulinoma-associated 1)
- Ghrh (growth hormone releasing hormone)

Gene list: Decreased Growth Hormone Level MP:0005136
